Organism: Homo sapiens
Source: Harmonizome dataset PFOCR Pathway Figure Associations 2024
Set type: pathway
Association: protein-pathway associations extracted from figures in published literature
Measurement: association by literature curation

Genes (16):
- ACSL3 (acyl-CoA synthetase long chain family member 3)
- ACSL4 (acyl-CoA synthetase long chain family member 4)
- ALOX15 (arachidonate 15-lipoxygenase)
- DHODH (dihydroorotate dehydrogenase (quinone))
- GCH1 (GTP cyclohydrolase 1)
- GLS2 (glutaminase 2)
- GPX4 (glutathione peroxidase 4)
- GSR (glutathione-disulfide reductase)
- LPCAT3 (lysophosphatidylcholine acyltransferase 3)
- NCOA4 (nuclear receptor coactivator 4)
- SLC1A5 (solute carrier family 1 member 5)
- SLC38A1 (solute carrier family 38 member 1)
- SLC3A2 (solute carrier family 3 member 2)
- SLC7A11 (solute carrier family 7 member 11)
- STEAP3 (STEAP3 metalloreductase)
- TF (transferrin)

Set: PMC11234204__F1
Canonical mechanism of ferroptosis (Pathway Figure Optical Character Recognition, )
Study: PMC11234204
Link: https://pfocr.wikipathways.org/figures/PMC11234204__F1.html
